Organism: Caenorhabditis elegans
Source: WormBase anatomy annotations
Further genes annotated only to more specific terms: 478

Genes expressed here (2):
- B0222.1 (CX domain-containing protein): enriched, WBPaper00061340; WBPaper00061651
- C50F4.6 (Cold-shock protein): enriched, WBPaper00061340; WBPaper00061651

Genes expressed here: enriched, WBPaper00061340 (298):
pri-2, F33E2.5, fbxb-108, mdf-2, his-32, fbxb-66, pola-1, trr-1, cpf-1, hlh-14, acs-2, zig-4, fbxb-11, srt-41, Y94H6A.3, arrd-1, W04A8.3, rbm-3.2, C40A11.4, ceh-43, isw-1, fbxb-65, hil-3, T27F6.10, C08F1.6,
Y45G5AM.7, ces-1, lin-32, Y82E9BR.17, pcn-1, fbxb-19, K01A6.5, fbxc-18, pif-1, Y106G6H.16, W04A8.1, rba-1, mcm-6, rol-8, srx-50, fbxl-5, rfc-3, rgs-11, clec-266, C41D11.9, fbxb-51, gmap-1, mcm-7, her-1, F26F4.8,
trt-1, fbxc-14, unc-61, mix-1, C24H12.1, T19H12.2, fbxb-37, kvs-2, atz-1, zyg-9, M03B6.4, F21D9.11, gfi-3, Y37E3.30, ctf-8, set-1, K02B12.2, bra-1, orc-3, Y45G5AM.5, C43D7.8, K03H1.7, ced-11, C36B1.14, col-111,
droe-4, olrn-1, M01D1.12, smo-1, C52A10.3, knl-2, sws-1, cdk-1, mcm-3, sgo-1, Y41D4A.3, cks-1, Y17G9B.11, F29G9.1, cye-1, fbxc-20, fbxb-78, rnr-2, nop-1, his-3, top-2, F57G9.3, zeel-1, fzy-1, cnt-2,
F10C1.9, T02G6.5, fbxb-10, vrk-1, air-2, bmk-1, pcmd-1, dgn-1, Y47D3A.1, fbxb-60, T27A1.2, B0281.5, sto-1, fbxb-8, gem-4, cht-1, lelo-3, fbxb-36, Y75B8A.18, T27F6.1, mcm-4, zen-4, F55C9.14, clc-24, F36H5.13,
hsp-16.41, fbxb-67, T04D1.2, Y23H5A.2, Y69A2AR.28, cdl-1, T19C3.5, fbxb-40, cyb-1, atg-10, T28C6.10, sas-7, C03C10.5, unc-39, tost-1, F48E3.6, duxl-1, fbxb-72, dsl-2, kle-2, tofu-6, rsa-2, T25E12.6, ngn-1, ins-2,
toe-2, C12D5.4, gmn-1, F14B6.3, cyd-1, fbxb-100, F34D6.1, M163.8, ctf-18, cdt-1, mcm-5, T05D4.2, fbxb-102, Y51H7C.15, lig-1, hil-2, C08F1.10, fbxb-45, dsl-1, hasp-1, K07A1.15, Y82E9BR.1, fbxc-25, ndc-80, cutl-20,
Y46G5A.8, srt-42, srt-28, fbxa-103, fbxb-1, fbxb-7, hcp-4, inx-2, sdz-5, fbxb-104, sas-5, mel-28, F49B2.9, K04G2.10, clec-12, T03F1.6, tir-1, Y17G9B.2, rga-4, R04A9.7, zip-8, Y27F2A.8, C06E1.1, sptf-1, Y71F9AL.7,
ctf-4, clec-196, lin-53, chk-1, rbm-3.1, rfc-4, F39F10.4, rnst-2, unc-84, zip-7, spdl-1, fbxb-25, mcm-2, Y47G6A.31, lron-11, tyms-1, ztf-11, rpa-1, hcp-6, fbxb-41, fbxb-18, fbxb-35, dmd-5, fbxb-107, lelo-4,
F44E5.5, T24B8.3, fbxb-88, his-24, Y71F9AL.6, cyb-3, skr-21, mis-12, F45D11.5, citk-2, fbxc-29, F58D2.3, crn-1, hcp-2, skpt-1, fbxb-71, W08F4.13, cav-1, cec-8, C03D6.9, ced-8, nhr-67, fbxb-70, fbxl-2, mom-5,
fbxb-15, smc-4, F22E5.20, orc-1, ZK930.6, K12H6.6, fbxb-62, hlh-16, fbxb-52, lbp-1, jmjd-3.2, chaf-1, acs-4, F45C12.17, C09G4.4, div-1, pold-2, hmg-1.1, ify-1, aspm-1, C33E10.1, fbxb-26, F15A4.2, sdz-14, sdz-4,
capg-2, T24C4.2, pup-2, tim-1, ceh-37, C39B5.2, F53H1.4, kbp-2, lin-35, C08F8.15, sdz-28, fbxc-36, Y116F11A.1, cya-1, rnr-1, fbxb-75, fbxb-54, bub-1, cdk-2, rif-1.1, rpa-2, erh-2, F33H2.3

Genes expressed here: enriched, WBPaper00061651 (145):
aip-1 apt-9 arl-3 arrd-15 B0507.2 C01G12.7 C04F6.7 C06B3.6 C13G3.1 C17G10.7 C25E10.11 C27A7.8 C30F8.3 C32D5.7 C33A12.4 C49G7.10 C56G2.9 ceh-23 col-161 cyp-29A2 cyp-33C8 cyp-36A1 dhs-15 dpsm-1 dyf-4
E02A10.3 eat-4 elo-4 F07B10.4 F13H10.6 F14D7.12 F17C11.11 F18E3.11 F19C7.8 F20G2.6 F21C10.3 F28F9.3 F36D1.12 F38B7.3 F44G4.7 F49E8.6 F58B4.6 F59A1.11 fkh-8 glb-18 gpc-1 gst-24 gst-7 H35N09.1 hlh-2
ifta-2 ins-14 irg-2 K07C11.10 K11C4.2 lap-2 lin-24 linc-7 lit-1 lntl-1 lurp-2 M04D8.7 mdl-1 mstr-1 nekl-4 nhr-100 nhr-138 nhr-158 nhr-159 nlp-14 nlp-3 nlp-59 nlp-76 nlp-88 npr-26
npr-45 nssp-24 nssp-36 nssp-42 nssp-44 nssp-45 nssp-51 nssp-58 nssp-61 nssp-89 odr-4 osm-10 pgal-1 pnc-1 ptb-1 R02F11.2 R102.2 R10F2.4 rfip-1 rgs-2 rpl-27 snt-5 spig-12 srg-15 srh-129
srh-15 srh-20 srh-21 srh-230 srh-28 sri-21 srj-26 srm-4 srp-6 srr-4 srsx-27 srsx-34 sru-46 srw-145 srw-71 srx-117 srx-38 srz-45 srz-46 T05G5.5 T05H10.8 T10D4.15 T22F7.4 T23B3.6 T23B3.9
ttr-16 ttr-5 ugt-11 ugt-56 unc-42 unc-54 W05F2.7 W05H9.3 xbx-3 xbx-9 Y102A11A.9 Y105C5A.14 Y17D7B.10 Y22D7AL.16 Y37F4.1 Y41C4A.17 Y9C2UA.1 ZC132.9 ZK384.7 ZK512.7

Structure: ASH
Neuron class of two ciliated neurons that are part of the amphid sensilla; the endings are in the amphid channel, which is open to the outside.
Identifier: WBbt:0005665
Parent terms: is a amphid neuron; is a chemosensory neuron; is a odorsensory neuron; is a glutamatergic neuron; is a osmosensory neuron; is a nociceptor neuron
Child terms with annotated genes: ASHR (438); ASHL (580)
